pheromone biosynthetic process
Drosophila melanogaster, Gene Ontology annotations

The chemical reactions and pathways resulting in the formation of pheromones, a substance that is secreted and released by an organism and detected by a second organism of the same or a closely related species, in which it causes a specific reaction, such as a definite behavioral reaction or a developmental process.

Identifier: GO:0042811
Synonyms: pheromone anabolism; pheromone biosynthesis; pheromone formation; pheromone synthesis
Parent terms: is a hormone biosynthetic process; is a pheromone metabolic process; is a secondary metabolite biosynthetic process
Aspect: biological process
Evidence codes: IDA direct assay; IEA electronic annotation; IMP mutant phenotype

Genes annotated directly (7):
- bond (james bond): involved in, IMP PMID:26369287
- Desat1 (Desaturase 1): involved in, IMP PMID:15489528; IMP PMID:15705556
- Elo68alpha (Elongase 68alpha): involved in, IMP PMID:15975553
- Est-6 (Esterase 6): involved in, IDA PMID:17789533; IMP PMID:17789533
- Fpps (Farnesyl pyrophosphate synthase): involved in, IEA
- qless (qless): involved in, IEA
- qm (quemao): involved in, IEA
